microRNA set: Prr15l
Species: Mus musculus
Database: miEAA, NPInter mature

microRNAs (8):
mmu-miR-6410, mmu-miR-6369, mmu-miR-6361, mmu-miR-1962, mmu-miR-485-5p, mmu-miR-5124b, mmu-miR-24-3p, mmu-miR-6413
